positive regulation of gene expression (GO:0010628)
Mus musculus, miEAA, GO Annotations indirect mature

microRNAs (438):
mmu-let-7a-5p, mmu-let-7b-5p, mmu-let-7c-5p, mmu-let-7e-5p, mmu-let-7i-5p, mmu-miR-101a-3p, mmu-miR-101b-3p, mmu-miR-103-3p, mmu-miR-106a-5p, mmu-miR-106b-5p, mmu-miR-107-3p, mmu-miR-10a-5p, mmu-miR-10b-5p, mmu-miR-1187, mmu-miR-1188-5p, mmu-miR-1191a, mmu-miR-1192, mmu-miR-1194, mmu-miR-1195, mmu-miR-1197-3p, mmu-miR-1198-5p, mmu-miR-1199-5p, mmu-miR-122-5p, mmu-miR-124-3p, mmu-miR-124-5p,
mmu-miR-125a-5p, mmu-miR-125b-1-3p, mmu-miR-125b-2-3p, mmu-miR-125b-5p, mmu-miR-1264-3p, mmu-miR-126a-3p, mmu-miR-126a-5p, mmu-miR-128-3p, mmu-miR-129-1-3p, mmu-miR-129-2-3p, mmu-miR-129-5p, mmu-miR-130a-3p, mmu-miR-130b-3p, mmu-miR-132-3p, mmu-miR-133a-3p, mmu-miR-133a-5p, mmu-miR-135a-5p, mmu-miR-136-5p, mmu-miR-138-5p, mmu-miR-139-5p, mmu-miR-140-3p, mmu-miR-140-5p, mmu-miR-141-3p, mmu-miR-142a-3p, mmu-miR-142a-5p,
mmu-miR-143-3p, mmu-miR-143-5p, mmu-miR-144-3p, mmu-miR-145a-5p, mmu-miR-145b, mmu-miR-146a-3p, mmu-miR-146a-5p, mmu-miR-146b-5p, mmu-miR-148a-3p, mmu-miR-148b-3p, mmu-miR-149-5p, mmu-miR-150-5p, mmu-miR-152-3p, mmu-miR-153-3p, mmu-miR-154-5p, mmu-miR-155-3p, mmu-miR-155-5p, mmu-miR-15a-5p, mmu-miR-16-5p, mmu-miR-17-3p, mmu-miR-17-5p, mmu-miR-181a-5p, mmu-miR-181b-5p, mmu-miR-182-5p, mmu-miR-1839-5p,
mmu-miR-185-5p, mmu-miR-186-5p, mmu-miR-188-5p, mmu-miR-1894-3p, mmu-miR-1894-5p, mmu-miR-1896, mmu-miR-1897-5p, mmu-miR-18a-5p, mmu-miR-18b-5p, mmu-miR-1903, mmu-miR-190a-5p, mmu-miR-1912-3p, mmu-miR-1928, mmu-miR-1929-5p, mmu-miR-1933-3p, mmu-miR-1936, mmu-miR-193b-3p, mmu-miR-1941-3p, mmu-miR-1941-5p, mmu-miR-1943-5p, mmu-miR-1946a, mmu-miR-1948-3p, mmu-miR-1949, mmu-miR-1950, mmu-miR-1954,
mmu-miR-1955-3p, mmu-miR-1955-5p, mmu-miR-1958, mmu-miR-195a-5p, mmu-miR-1960, mmu-miR-196a-5p, mmu-miR-1970, mmu-miR-1971, mmu-miR-1981-5p, mmu-miR-1983, mmu-miR-199a-3p, mmu-miR-199a-5p, mmu-miR-199b-3p, mmu-miR-19a-3p, mmu-miR-19b-3p, mmu-miR-1a-3p, mmu-miR-1b-5p, mmu-miR-200a-3p, mmu-miR-200b-3p, mmu-miR-200c-3p, mmu-miR-201-5p, mmu-miR-202-3p, mmu-miR-202-5p, mmu-miR-203-3p, mmu-miR-203-5p,
mmu-miR-204-5p, mmu-miR-205-5p, mmu-miR-206-3p, mmu-miR-207, mmu-miR-208a-5p, mmu-miR-20a-5p, mmu-miR-20b-5p, mmu-miR-210-3p, mmu-miR-211-5p, mmu-miR-2136, mmu-miR-214-3p, mmu-miR-216a-5p, mmu-miR-216b-5p, mmu-miR-217-5p, mmu-miR-218-5p, mmu-miR-2183, mmu-miR-21a-5p, mmu-miR-22-3p, mmu-miR-221-3p, mmu-miR-222-3p, mmu-miR-223-3p, mmu-miR-224-5p, mmu-miR-23a-3p, mmu-miR-23a-5p, mmu-miR-23b-3p,
mmu-miR-23b-5p, mmu-miR-24-1-5p, mmu-miR-24-2-5p, mmu-miR-24-3p, mmu-miR-26a-1-3p, mmu-miR-26a-5p, mmu-miR-26b-5p, mmu-miR-27a-3p, mmu-miR-27a-5p, mmu-miR-27b-3p, mmu-miR-2861, mmu-miR-290a-5p, mmu-miR-291a-3p, mmu-miR-291a-5p, mmu-miR-291b-3p, mmu-miR-291b-5p, mmu-miR-292a-5p, mmu-miR-294-5p, mmu-miR-295-5p, mmu-miR-296-3p, mmu-miR-297a-5p, mmu-miR-297b-3p, mmu-miR-297b-5p, mmu-miR-297c-5p, mmu-miR-298-5p,
mmu-miR-29a-3p, mmu-miR-29b-1-5p, mmu-miR-29b-2-5p, mmu-miR-29b-3p, mmu-miR-29c-3p, mmu-miR-300-3p, mmu-miR-301a-3p, mmu-miR-301b-3p, mmu-miR-3058-5p, mmu-miR-3064-5p, mmu-miR-3065-5p, mmu-miR-3068-5p, mmu-miR-3071-5p, mmu-miR-3072-3p, mmu-miR-3074-5p, mmu-miR-3076-3p, mmu-miR-3077-3p, mmu-miR-3082-3p, mmu-miR-3082-5p, mmu-miR-3083-5p, mmu-miR-3085-3p, mmu-miR-3087-3p, mmu-miR-3089-5p, mmu-miR-3090-3p, mmu-miR-3090-5p,
mmu-miR-3092-3p, mmu-miR-3093-5p, mmu-miR-3094-5p, mmu-miR-3095-5p, mmu-miR-3097-3p, mmu-miR-3097-5p, mmu-miR-30a-5p, mmu-miR-30b-5p, mmu-miR-30c-5p, mmu-miR-30d-5p, mmu-miR-30e-5p, mmu-miR-31-5p, mmu-miR-3100-3p, mmu-miR-3102-3p, mmu-miR-3102-5p, mmu-miR-3106-5p, mmu-miR-3108-5p, mmu-miR-3110-5p, mmu-miR-320-3p, mmu-miR-324-3p, mmu-miR-324-5p, mmu-miR-326-3p, mmu-miR-327, mmu-miR-329-3p, mmu-miR-33-5p,
mmu-miR-331-5p, mmu-miR-335-3p, mmu-miR-337-3p, mmu-miR-338-3p, mmu-miR-339-5p, mmu-miR-340-5p, mmu-miR-342-3p, mmu-miR-342-5p, mmu-miR-343, mmu-miR-344-3p, mmu-miR-344c-3p, mmu-miR-344d-3p, mmu-miR-344e-3p, mmu-miR-344f-3p, mmu-miR-344f-5p, mmu-miR-344g-3p, mmu-miR-345-3p, mmu-miR-346-3p, mmu-miR-3470a, mmu-miR-3470b, mmu-miR-3471, mmu-miR-3473a, mmu-miR-3473b, mmu-miR-3473c, mmu-miR-3473d,
mmu-miR-3475-3p, mmu-miR-34a-3p, mmu-miR-34a-5p, mmu-miR-34b-5p, mmu-miR-34c-5p, mmu-miR-350-3p, mmu-miR-351-5p, mmu-miR-3572-3p, mmu-miR-362-3p, mmu-miR-362-5p, mmu-miR-363-3p, mmu-miR-363-5p, mmu-miR-365-3p, mmu-miR-369-3p, mmu-miR-370-3p, mmu-miR-374b-5p, mmu-miR-375-3p, mmu-miR-376b-3p, mmu-miR-376c-3p, mmu-miR-377-3p, mmu-miR-378a-3p, mmu-miR-378b, mmu-miR-380-3p, mmu-miR-381-3p, mmu-miR-384-5p,
mmu-miR-3969, mmu-miR-409-3p, mmu-miR-410-3p, mmu-miR-410-5p, mmu-miR-412-3p, mmu-miR-425-5p, mmu-miR-434-3p, mmu-miR-448-3p, mmu-miR-449a-5p, mmu-miR-450b-5p, mmu-miR-451a, mmu-miR-455-3p, mmu-miR-455-5p, mmu-miR-463-3p, mmu-miR-466a-3p, mmu-miR-466a-5p, mmu-miR-466b-3p, mmu-miR-466b-5p, mmu-miR-466c-3p, mmu-miR-466c-5p, mmu-miR-466d-3p, mmu-miR-466d-5p, mmu-miR-466e-3p, mmu-miR-466e-5p, mmu-miR-466f-3p,
mmu-miR-466f-5p, mmu-miR-466h-5p, mmu-miR-466i-3p, mmu-miR-466i-5p, mmu-miR-466j, mmu-miR-466k, mmu-miR-466l-3p, mmu-miR-466l-5p, mmu-miR-466m-3p, mmu-miR-466m-5p, mmu-miR-466n-3p, mmu-miR-466n-5p, mmu-miR-466o-3p, mmu-miR-466o-5p, mmu-miR-466p-3p, mmu-miR-466p-5p, mmu-miR-466q, mmu-miR-467f, mmu-miR-467g, mmu-miR-470-5p, mmu-miR-471-5p, mmu-miR-484, mmu-miR-486a-5p, mmu-miR-487b-3p, mmu-miR-488-3p,
mmu-miR-489-3p, mmu-miR-494-3p, mmu-miR-495-3p, mmu-miR-497b, mmu-miR-499-5p, mmu-miR-501-5p, mmu-miR-503-5p, mmu-miR-504-5p, mmu-miR-509-5p, mmu-miR-5098, mmu-miR-5101, mmu-miR-5107-5p, mmu-miR-511-3p, mmu-miR-511-5p, mmu-miR-5110, mmu-miR-5113, mmu-miR-5114, mmu-miR-5116, mmu-miR-5119, mmu-miR-5123, mmu-miR-5124a, mmu-miR-5125, mmu-miR-5126, mmu-miR-5127, mmu-miR-5128,
mmu-miR-5133, mmu-miR-5135, mmu-miR-532-5p, mmu-miR-539-3p, mmu-miR-539-5p, mmu-miR-541-5p, mmu-miR-542-3p, mmu-miR-544-3p, mmu-miR-544-5p, mmu-miR-546, mmu-miR-5627-5p, mmu-miR-568, mmu-miR-582-5p, mmu-miR-590-3p, mmu-miR-592-5p, mmu-miR-599, mmu-miR-615-5p, mmu-miR-653-5p, mmu-miR-665-3p, mmu-miR-666-3p, mmu-miR-669a-3-3p, mmu-miR-669a-3p, mmu-miR-669b-5p, mmu-miR-669c-3p, mmu-miR-669d-5p,
mmu-miR-669f-3p, mmu-miR-669h-3p, mmu-miR-669i, mmu-miR-669j, mmu-miR-669k-3p, mmu-miR-669m-3p, mmu-miR-669m-5p, mmu-miR-669n, mmu-miR-669o-3p, mmu-miR-672-3p, mmu-miR-672-5p, mmu-miR-673-5p, mmu-miR-674-5p, mmu-miR-675-3p, mmu-miR-677-5p, mmu-miR-680, mmu-miR-686, mmu-miR-687, mmu-miR-690, mmu-miR-6901-3p, mmu-miR-6902-3p, mmu-miR-692, mmu-miR-694, mmu-miR-6940-3p, mmu-miR-696,
mmu-miR-7008-3p, mmu-miR-7017-5p, mmu-miR-7026-3p, mmu-miR-703, mmu-miR-704, mmu-miR-706, mmu-miR-709, mmu-miR-712-5p, mmu-miR-717, mmu-miR-721, mmu-miR-741-3p, mmu-miR-743a-3p, mmu-miR-743b-3p, mmu-miR-743b-5p, mmu-miR-7578, mmu-miR-758-3p, mmu-miR-759, mmu-miR-760-3p, mmu-miR-761, mmu-miR-764-3p, mmu-miR-7685-5p, mmu-miR-7a-5p, mmu-miR-7b-5p, mmu-miR-802-5p, mmu-miR-804,
mmu-miR-873a-5p, mmu-miR-875-3p, mmu-miR-875-5p, mmu-miR-876-5p, mmu-miR-878-5p, mmu-miR-882, mmu-miR-9-5p, mmu-miR-92a-2-5p, mmu-miR-93-5p, mmu-miR-96-3p, mmu-miR-96-5p, mmu-miR-98-5p, mmu-miR-99b-5p
